Organism: Homo sapiens
Source: Orphanet rare diseases and associated genes

Associated genes (1):
- SMARCAD1 (SNF2 related chromatin remodeling ATPase with DExD box 1): disease-causing germline mutation(s), PMID:29409814

Disease: Huriez syndrome
A rare genetic skin disease characterized by the triad of congenital scleroatrophy predominantly of the hands with sclerodactyly, palmoplantar keratoderma, and nail changes (consisting of hypoplasia, ridging, clubbing, and white discoloration). Additional features include palmar hypohidrosis and a high susceptibility to early-onset squamous cell carcinoma of affected skin areas.
Identifier: ORPHA:384
Parent terms: is a Autosomal dominant disease with diffuse palmoplantar keratoderma as a major feature
